Organism: Homo sapiens
Source: miEAA, NPInter mature

microRNAs (1):
hsa-miR-130a-3p

microRNA set: hsa circ 0032970
